Structure: tail mesenchyme
Species: Mus musculus
Database: Alliance of Genome Resources curated wild-type expression
Identifier: EMAPA:16749
Parent terms: is a embryo mesenchyme; part of tail
Child terms with annotated genes: tail mesenchyme derived from neural crest (14); tail paraxial mesenchyme (431)
Aspect: anatomical structure
Further genes annotated only to more specific terms: 374

Genes expressed here (234):
- 2310045N14Rik: (TS23, RNA in situ) PMID:21267068
- Ache: (TS23, RNA in situ) PMID:21267068
- Acsl4: (TS23, RNA in situ) PMID:21267068
- Actn3 (actinin alpha 3): (TS23, RNA in situ) PMID:21267068
- Adam12: (TS23, RNA in situ) PMID:21267068
- Adamts15: (TS23, RNA in situ) PMID:21267068
- Adamts16: (TS23, RNA in situ) PMID:21267068
- Adamts9: (TS19, RNA in situ) PMID:15939373; (TS22, RNA in situ) PMID:15939373; 1 more
- Adamtsl2: (TS23, RNA in situ) PMID:21267068
- Adcyap1: (TS23, RNA in situ) PMID:21267068
- Aebp1: (TS24, immunohistochemistry) PMID:15749083
- Alx3: (TS17, RNA in situ) PMID:9676189; (TS21, RNA in situ) PMID:9676189; 2 more
- Angptl1: (TS23, RNA in situ) PMID:21267068
- Apcdd1: (TS21, RNA in situ) PMID:15465500
- Aqp1: (TS23, RNA in situ) PMID:21267068
- Ar: (TS26, immunohistochemistry) PMID:11735006
- Arpp21: (TS23, RNA in situ) PMID:21267068
- Arx: (TS23, RNA in situ) PMID:21267068
- Astn2: (TS23, RNA in situ) PMID:21267068
- Atp1a2: (TS23, RNA in situ) PMID:21267068
- Atp2a1: (TS23, RNA in situ) PMID:21267068
- Bex1: (TS23, RNA in situ) PMID:21267068
- Bin1: (TS23, RNA in situ) PMID:21267068
- Bmp4: (TS17, RNA in situ) PMID:10769235
- Bmpr2: (TS15, RNA in situ) PMID:19393343
- Ca3: (TS23, RNA in situ) PMID:21267068
- Cd44: (TS17, immunohistochemistry) PMID:7507029
- Cd82: (TS23, RNA in situ) PMID:21267068
- Cdh2: (TS23, RNA in situ) PMID:21267068
- Cdx1: (TS15, RNA in situ) PMID:17537796
- Cdx4: (TS15, RNA in situ) PMID:7902125; (TS15, RNA in situ) PMID:12588859; 1 more
- Chodl: (TS23, immunohistochemistry) PMID:12711387; (TS23, RNA in situ) PMID:12711387
- Cited1 (Cbp/p300-interacting transactivator with Glu/Asp-rich carboxy-terminal domain 1): (TS23, RNA in situ) PMID:21267068
- Col13a1 (collagen, type XIII, alpha 1): (TS23, RNA in situ) PMID:21267068
- Col2a1: (TS20, RNA in situ) PMID:9256352
- Crabp2: (TS15, RNA in situ) PMID:1333403; (TS23, RNA in situ) PMID:21267068
- Cryab (crystallin, alpha B): (TS23, RNA in situ) PMID:21267068
- Csrp1: (TS23, RNA in situ) PMID:21267068
- Cxxc4: (TS23, RNA in situ) PMID:21267068
- Cyp26a1: (TS16, RNA in situ) PMID:11520679; (TS15, RNA in situ) PMID:9250660; 1 more
- Cyp26b1: (TS18, RNA in situ) PMID:11520679; (TS16, RNA in situ) PMID:11520679
- Dact1: (TS17, RNA in situ) PMID:16881060
- Dcn: (TS22, RNA in situ) PMID:7961765; (TS24, RNA in situ) PMID:7961765
- Dct: (TS19, RNA in situ) PMID:7536655
- Des: (TS23, RNA in situ) PMID:21267068
- Dmrt2: (TS23, RNA in situ) PMID:21267068
- Dnmt3a: (TS20, immunohistochemistry) PMID:12351185
- Dusp6: (TS19, RNA in situ) PMID:11960712
- Ednrb: (TS23, RNA in situ) PMID:21267068
- Efna5: (TS20, RNA in situ) PMID:10781950
- Efnb2: (TS23, RNA in situ) PMID:21267068
- Egfl6: (TS22, RNA in situ) PMID:11044626
- Ehbp1l1: (TS23, RNA in situ) PMID:21267068
- Eif2s3x: (TS23, RNA in situ) PMID:21267068
- Epha1: (TS19, RNA in situ) PMID:16466970; (TS15, RNA in situ) PMID:16466970; 2 more
- Epha2: (TS15, RNA in situ) PMID:7918100
- Epha3: (TS23, RNA in situ) PMID:21267068
- Epha7: (TS23, RNA in situ) PMID:21267068
- Erg: (TS23, RNA in situ) PMID:21267068
- Esx1: (TS23, RNA in situ) PMID:21267068
- Eva1b: (TS23, RNA in situ) PMID:21267068
- Evx1: (TS17, RNA in situ) PMID:9415428; (TS17, RNA in situ) PMID:1349539
- Ext1: (TS23, RNA in situ) PMID:21267068
- Fam110d: (TS23, RNA in situ) PMID:21267068
- Fam180a: (TS23, RNA in situ) PMID:21267068
- Fancc: (TS18, RNA in situ) PMID:8789444
- Fap: (TS23, RNA in situ) PMID:21267068
- Fat3: (TS23, RNA in situ) PMID:21267068
- Fbxo32: (TS23, RNA in situ) PMID:21267068
- Fdps: (TS23, RNA in situ) PMID:21267068
- Fgf17 (fibroblast growth factor 17): (TS17, RNA in situ) PMID:10769235
- Fgf18: (TS23, RNA in situ) PMID:21267068
- Fgf8: (TS15, RNA in situ) PMID:12588859; (TS15, RNA in situ) PMID:7583127; 1 more
- Fibin: (TS23, RNA in situ) PMID:21267068
- Fkbp9: (TS23, RNA in situ) PMID:21267068
- Flnc: (TS23, RNA in situ) PMID:21267068; (TS24, RNA in situ) PMID:10679933
- Flrt3: (TS23, RNA in situ) PMID:21267068
- Fn1: (TS15, immunohistochemistry) PMID:3665768; (TS16, immunohistochemistry) PMID:3665768
- Foxd2: (TS23, RNA in situ) PMID:21267068
- Gad1: (TS15, RNA in situ) PMID:11178105
- Gal (galanin and GMAP prepropeptide): (TS18, immunohistochemistry) PMID:19263439
- Gdf11: (TS17, RNA in situ) PMID:10072786; (TS19, RNA in situ) PMID:10072786; 2 more
- Gli1: (TS19, RNA in situ) PMID:12385751
- Gli2: (TS19, RNA in situ) PMID:12385751
- Gli3: (TS19, RNA in situ) PMID:12385751
- Glis1: (TS19, RNA in situ) PMID:12385751; (TS16, RNA in situ) PMID:12385751; 1 more
- Gpc1: (TS23, RNA in situ) PMID:21267068
- Gpc4: (TS23, RNA in situ) PMID:21267068
- Grin2a: (TS23, RNA in situ) PMID:21267068
- Gsta4: (TS23, RNA in situ) PMID:21267068
- Hacd1: (TS20, RNA in situ) PMID:10644438
- Hes6: (TS23, RNA in situ) PMID:21267068
- Hoxa10: (TS23, RNA in situ) PMID:21267068
- Hoxa13: (TS23, RNA in situ) PMID:21267068
- Hoxa2: (TS23, RNA in situ) PMID:21267068
- Hoxb1: (TS17, RNA in situ) PMID:9415428
- Hoxb7: (TS15, RNA in situ) PMID:8096483
- Hoxb8: (TS15, RNA in situ) PMID:8096483
- Hoxc11: (TS15, RNA in situ) PMID:9510030; (TS21, RNA in situ) PMID:7848872
- Hoxc12: (TS21, RNA in situ) PMID:7848872
- Hoxc13: (TS21, RNA in situ) PMID:7848872; (TS22, RNA in situ) PMID:33199643; 1 more
- Hoxd1: (TS19, RNA in situ) PMID:1356009; (TS15, RNA in situ) PMID:11731253
- Hoxd11: (TS15, RNA in situ) PMID:12588859
- Hspa4l: (TS23, RNA in situ) PMID:21267068
- Hspg2: (TS15, immunohistochemistry) PMID:3665768; (TS16, immunohistochemistry) PMID:3665768
- Htra1: (TS23, RNA in situ) PMID:21267068
- Iffo1: (TS23, RNA in situ) PMID:21267068
- Ifi44l: (TS23, RNA in situ) PMID:21267068
- Igdcc4: (TS23, RNA in situ) PMID:21267068
- Inpp4b: (TS23, RNA in situ) PMID:21267068
- Insig1: (TS23, RNA in situ) PMID:21267068
- Itgb6: (TS23, RNA in situ) PMID:21267068
- Jam3: (TS23, RNA in situ) PMID:21267068
- Jcad: (TS23, RNA in situ) PMID:21267068
- Kcna6: (TS23, RNA in situ) PMID:21267068
- Klf16: (TS20, RNA in situ) PMID:11744383
- Klhl5: (TS23, RNA in situ) PMID:21267068
- Lfng: (TS17, RNA in situ) PMID:30661984
- Lhfpl6: (TS23, RNA in situ) PMID:21267068
- Lin28a: (TS19, RNA in situ) PMID:30661984; (TS17, RNA in situ) PMID:30661984
- Lin28b: (TS19, RNA in situ) PMID:30661984; (TS17, RNA in situ) PMID:30661984
- Lrrc15: (TS23, RNA in situ) PMID:21267068
- Lrrtm4: (TS15, RNA in situ) PMID:16860615; (TS17, RNA in situ) PMID:16860615; 1 more
- Ltbr: (TS23, RNA in situ) PMID:21267068
- Lurap1l: (TS23, RNA in situ) PMID:21267068
- Mcu: (TS23, RNA in situ) PMID:21267068
- Mef2c (myocyte enhancer factor 2C): (TS23, RNA in situ) PMID:21267068
- Megf6: (TS23, RNA in situ) PMID:21267068
- Meox2: (TS23, RNA in situ) PMID:21267068
- Mir199a-1: (TS23, RNA in situ) PMID:21267068
- Mir199a-2: (TS23, RNA in situ) PMID:21267068
- Mir206: (TS23, RNA in situ) PMID:21267068
- Mirg: (TS23, RNA in situ) PMID:21267068
- Mkx: (TS22, RNA in situ) PMID:16426902
- Mmp17: (TS20, knock-in reporter) PMID:28926609; (TS17, knock-in reporter) PMID:28926609
- Msgn1 (mesogenin 1): (TS17, RNA in situ) PMID:30661984
- Mtcl1: (TS23, RNA in situ) PMID:21267068
- Mybph: (TS23, RNA in situ) PMID:21267068
- Myh6: (TS23, RNA in situ) PMID:21267068
- Myl3: (TS23, RNA in situ) PMID:21267068
- Mylpf: (TS23, RNA in situ) PMID:21267068
- Myot: (TS23, RNA in situ) PMID:21267068
- Nav2: (TS15, RNA in situ) PMID:15158073
- Ndnf: (TS23, RNA in situ) PMID:21267068
- Nectin3: (TS23, RNA in situ) PMID:21267068
- Nedd9: (TS23, RNA in situ) PMID:21267068
- Nes: (TS23, RNA in situ) PMID:21267068
- Ngfr: (TS23, RNA in situ) PMID:21267068
- Nkd2: (TS17, RNA in situ) PMID:17362910
- Nkx1-2: (TS17, RNA in situ) PMID:30201686; (TS17, RNA in situ) PMID:7669696; 1 more
- Nkx3-2: (TS19, RNA in situ) PMID:21913311; (TS20, RNA in situ) PMID:9256352
- Nog: (TS17, RNA in situ) PMID:18003744; (TS15, RNA in situ) PMID:18003744; 3 more
- Noto: (TS19, knock-in reporter) PMID:20197654
- Npr3: (TS23, RNA in situ) PMID:21267068
- Ofcc1: (TS22, RNA in situ) PMID:19766735
- Olfml2b: (TS23, RNA in situ) PMID:21267068
- Osr1: (TS23, RNA in situ) PMID:21267068
- P4ha3: (TS23, RNA in situ) PMID:21267068
- Paral1: (TS23, RNA in situ) PMID:21267068
- Parm1: (TS19, RNA in situ) PMID:22766399; (TS23, RNA in situ) PMID:21267068
- Pax1: (TS20, RNA in situ) PMID:9256352; (TS20, RNA in situ) PMID:7649395
- Pax3: (TS20, RNA in situ) PMID:9256352
- Pax7: (TS23, RNA in situ) PMID:21267068
- Pax9: (TS20, RNA in situ) PMID:7649395
- Pdgfc: (TS23, RNA in situ) PMID:21267068
- Pdlim4: (TS23, RNA in situ) PMID:21267068
- Pgam2: (TS23, RNA in situ) PMID:21267068
- Pgk1: (TS23, RNA in situ) PMID:21267068
- Pitx2: (TS23, RNA in situ) PMID:21267068
- Pkia: (TS23, RNA in situ) PMID:21267068
- Plac9: (TS23, RNA in situ) PMID:21267068
- Plk2: (TS23, RNA in situ) PMID:21267068
- Plpp3: (TS23, RNA in situ) PMID:21267068
- Preb (prolactin regulatory element binding): (TS17, RNA in situ) PMID:10704286
- Ptgis: (TS23, RNA in situ) PMID:21267068
- Rai14: (TS23, RNA in situ) PMID:11042181
- Rapsn: (TS23, RNA in situ) PMID:21267068
- Rarg: (TS15, RNA in situ) PMID:10842077; (TS21, RNA in situ) PMID:10842077; 1 more
- Rgs16: (TS23, RNA in situ) PMID:21267068
- Ribc2: (TS23, RNA in situ) PMID:21267068
- Rrm1: (TS23, RNA in situ) PMID:21267068
- Ryr1 (ryanodine receptor 1, skeletal muscle): (TS23, RNA in situ) PMID:21267068
- Sall1: (TS15, RNA in situ) PMID:11404093; (TS17, RNA in situ) PMID:11404093
- Sbf2: (TS18, RNA in situ) PMID:16750429; (TS20, RNA in situ) PMID:16750429
- Scd3: (TS23, RNA in situ) PMID:21267068
- Scx: (TS23, RNA in situ) PMID:21267068
- Sema6a: (TS23, RNA in situ) PMID:21267068
- Serpine2 (serine (or cysteine) peptidase inhibitor, clade E, member 2): (TS23, RNA in situ) PMID:21267068
- Shisa3: (TS23, RNA in situ) PMID:21267068
- Shisa7: (TS23, RNA in situ) PMID:21267068
- Sik1: (TS23, RNA in situ) PMID:21267068
- Slc16a2: (TS23, RNA in situ) PMID:21267068
- Slc17a6 (solute carrier family 17 (sodium-dependent inorganic phosphate cotransporter), member 6): (TS23, RNA in situ) PMID:21267068
- Slc27a1: (TS23, RNA in situ) PMID:21267068
- Sln: (TS23, RNA in situ) PMID:21267068
- Snai1: (TS15, RNA in situ) PMID:1295727
- Sned1: (TS20, RNA in situ) PMID:15162516
- Sox2: (TS15, immunohistochemistry) PMID:34256037; (TS17, immunohistochemistry) PMID:30201686; 1 more
- Sox4: (TS23, RNA in situ) PMID:21267068
- Sox9: (TS21, RNA in situ) PMID:18691704
- Sp5: (TS17, RNA in situ) PMID:11231070
- Spats2l: (TS23, RNA in situ) PMID:21267068
- Spry4: (TS23, RNA in situ) PMID:21267068
- Srl: (TS23, RNA in situ) PMID:21267068
- Srpk3: (TS23, RNA in situ) PMID:21267068
- Ssr1: (TS23, RNA in situ) PMID:21267068
- Stc1: (TS23, RNA in situ) PMID:21267068
- Stc2: (TS23, RNA in situ) PMID:21267068
- Synpo2l: (TS23, RNA in situ) PMID:21267068
- T: (TS15, RNA in situ) PMID:15843411; (TS15, RNA in situ) PMID:9490412; 6 more
- Tac1: (TS23, RNA in situ) PMID:7545574
- Tagln: (TS23, RNA in situ) PMID:21267068
- Tbx4: (TS19, RNA in situ) PMID:8853987
- Tbx6: (TS17, RNA in situ) PMID:30661984; (TS17, immunohistochemistry) PMID:30201686; 1 more
- Tceal6: (TS23, RNA in situ) PMID:21267068
- Tcf7l2: (TS23, RNA in situ) PMID:21267068
- Tdh: (TS23, RNA in situ) PMID:21267068
- Tgfb1: (TS23, immunohistochemistry) PMID:3320058
- Tle4: (TS17, RNA in situ) PMID:7490078
- Tnmd: (TS23, RNA in situ) PMID:21267068
- Tnnt2: (TS23, RNA in situ) PMID:21267068
- Tns3: (TS23, RNA in situ) PMID:21267068
- Tpm1: (TS23, RNA in situ) PMID:21267068
- Tppp3: (TS23, RNA in situ) PMID:21267068
- Trim71: (TS17, RNA in situ) PMID:16477647
- Trps1: (TS23, RNA in situ) PMID:21267068
- Tshz1: (TS23, RNA in situ) PMID:21267068
- Ttn: (TS23, RNA in situ) PMID:21267068
- Vcam1: (TS23, RNA in situ) PMID:8522070
- Wnt3a: (TS16, RNA in situ) PMID:11262239
- Wnt5a: (TS17, RNA in situ) PMID:9415428
- Wnt5b (WNT family member 5B): (TS23, RNA in situ) PMID:21267068; (TS17, RNA in situ) PMID:9415428
- Zfhx3: (TS23, RNA in situ) PMID:21267068
- Zyx: (TS23, RNA in situ) PMID:21267068
